GO term: RNA export from nucleus
Species: Arabidopsis thaliana
Database: Gene Ontology annotations
Description: The directed movement of RNA from the nucleus to the cytoplasm.
Identifier: GO:0006405
Synonyms: RNA export from cell nucleus; RNA export out of nucleus; RNA transport from nucleus to cytoplasm; RNA-nucleus export
Parent terms: is a RNA transport; is a nuclear export
Child terms with annotated genes: mRNA export from nucleus (38); snRNA export from nucleus (1); tRNA export from nucleus (2); miRNA export from nucleus (1)
Aspect: biological process
Evidence codes: IBA biological aspect of ancestor; IEA electronic annotation

Genes annotated directly (1):
- LNO1 (Nuclear pore complex protein): involved in, IEA

Genes annotated directly: involved in, IBA (8):
NUP155, HST, EMB2766, RAE1, AT1G10390, AT1G59660, AT1G63540, AT4G38760

Further genes annotated to more specific terms (40):
THO5, GRP7, DSS1(I), AT4G32910, NUP1, THO1, EER5, MOS7, ALY4, RAN-1, TEX1, AT1G66260, AT3G27100, THO2, SAC3C, SAR1, CBP20, AT4G23910, AT5G59950, AT4G05523, AT5G02530, ABH1, THO7, DSS1(V), MOS11,
AT2G41620, RAN2, RAN4, NUA, AT3G20430, LOS4, AT2G05120, GLE1, AT3G14120, CTEXP, AT3G57350, DWA1, SAC3B, PSD, RAN3
